GCN2 (eukaryotic translation initiation factor 2 alpha kinase 4)
Homo sapiens, KEA3, The Kinase Library library

Content: substrates predicted from peptide-array kinase motifs

Predicted substrates (776):
RPA2, TRAT1, DOT1L, MATK, PACSIN2, RBM5, TUBA4A, AKAP12, RNF34, ZDBF2, CMKLR1, HSPB7, RPAP2, RTTN, RAB11FIP1, SDC4, PTGES3, SRC, PDHA1, CA9, HHEX, STARD8, MVB12B, CNN3, SNRPD1,
TNS3, AEBP2, FIP1L1, NFKBIA, ZRANB2, MAGED2, TMEM41B, SPEN, ERC1, BCKDHA, RPTOR, SLK, MYPN, FANCB, CREB1, PPP2R5C, RBM19, LAT, FIGNL1, TTN, VIM, NUP205, NSD1, MOGS, NR1I2,
HNRNPA1L2, CHGB, ARHGEF2, SRSF2, HRC, LIMCH1, IRAG2, CHEK2, SEPTIN9, CDC42SE2, DNAJB12, IFIH1, H2BC4, IRS1, WAPL, PMVK, SPAG9, FAM50A, KDM3B, AKAP6, PPHLN1, WNK1, TJP3, KIF21A, LRCH1,
LYST, TSPYL2, SNN, SV2A, TOPORS, MRE11, TNS1, MIS18BP1, BRD7, RBMX, LMNB1, PDGFRB, PLCD3, BPTF, KCNJ12, PKP4, VHL, SYNPO2, PFN1, TARDBP, GAREM1, PLEKHH1, ETS2, ZBTB10, FTSJ3,
VTN, RMI2, KIAA1671, HIRIP3, SMARCA1, H2BC13, PLEKHG3, SPIRE1, EEA1, ANTXR1, PARD3B, PRPF38A, SLC38A7, EIF5B, TUBA1C, NUCKS1, RPS6KA5, TCF4, UBR4, NELFE, ALX1, CABIN1, SRSF7, BAX, EMD,
ZC3HAV1, YES1, H2BC6, TJP1, NARS1, MIS18A, DENND4C, PPIP5K2, ERBIN, PDHA2, CENPC, INCENP, ADRB2, GTF3C1, ERCC5, SPTBN1, INSIG2, KAT6A, HSP90B1, KIAA1328, ABLIM2, CAMSAP3, SHCBP1, RAI14, TRIP6,
HERC1, TGM1, S1PR1, NEDD4, TXNDC17, NECTIN4, DAB2IP, CLDN15, RAI1, WASHC2A, LRFN4, H2BC10, DHRS7, RESF1, EMC4, H2BC12, ARHGAP30, HAUS6, KCTD12, HIPK2, RBMXL1, ZNF407, MYH11, KCNIP2, MIA2,
PRRC2A, DPM1, NDE1, NFE2L2, YTHDF2, DCLRE1A, TRMT10A, CALU, SUN2, RPL36A-HNRNPH2, OFD1, CLASP2, CHUK, HSPBP1, FUBP3, AKAP13, DVL3, PPP2R1A, MAP2, RPL36A, UFL1, PARP1, RSRC2, SMARCD3, TNRC6B,
HNRNPA1, PTK2, CIAPIN1, FLNC, MDC1, EXOSC1, ARFIP2, UPK3BL1, VLDLR, CAV1, RPS27, CDCA7, NAB2, KMT2E, HJURP, H2BC8, PKP1, SHROOM2, CCNY, EPHB4, NUMB, STX7, RAF1, SLC38A2, ZNF608,
NFKB2, CDC34, DCLK2, LDB1, PDCD6, H2BC21, PRRC2C, ATXN2L, KLF10, PRAG1, IGF1R, NFKB1, PTPN13, ARHGAP21, ERCC6, ZNF79, PUM1, CNTROB, MATR3, TMOD1, ARFIP1, MCM7, MCM3, SMARCC2, ATP10B,
INF2, RASAL2, ZNF655, VCP, DUOX1, PRC1, PWWP2B, CHD4, PIK3C2A, STX6, MORC3, BEGAIN, SAMHD1, RWDD4, SSH1, KRAS, ASH1L, FLNA, DYNC1H1, USP39, SLC10A2, GRB2, HK2, GOLGA3, GPBP1,
FBXO5, MYBPC1, KAT5, SNW1, SP1, PRLR, ZNF217, RBM8A, PSEN2, CLK2, PRKN, RAP1A, PRKD2, UBA6, CDK12, ZEB2, MAP4K5, MLX, TAF15, CTTN, ADCY9, DSTYK, PANK2, MAPT, RRP8,
CHD3, RAP1B, TICRR, AP1G1, FNBP4, H2BC9, BLVRA, TOP2B, SUDS3, LUC7L2, RCN2, TCF3, ACTA1, MYO18A, ZFP62, DIP2B, SPDEF, RIOK2, RRP1B, TMBIM1, INVS, PPFIA1, CASS4, CCDC6, NOP58,
PRKD1, SRSF8, MED1, TRIM36, HYLS1, EIF5, TSC22D4, GAP43, PACSIN3, SPG11, DST, CLIC1, CHD1, SLC12A4, CSDE1, RBM15B, ACTG1, NRAS, WBP1L, EBNA1BP2, KRI1, VDAC1, PARD3, TTBK2, PALS1,
ZBTB21, ITGB3BP, SH2D4B, ENO1, PRRC2B, ODF2, G6PD, DOCK5, SVIL, TASOR2, SNRK, NFATC2, ENTR1, TP53BP1, NUP153, AGTR1, SEC62, HSPA4, TRIM9, PRUNE2, DLC1, RPS27L, HNRNPC, HEXIM1, TDRP,
AP2M1, STAB2, ZNF768, SFPQ, NOP2, SMIM1, TMF1, SART1, PEX1, ACTG2, ITGB4, IKZF1, MCPH1, BNIP1, CXCR4, HNF1B, CDK13, NASP, MAP2K2, SEPHS1, TRPA1, IRF3, KCNMB4, USO1, ARFGEF2,
SMC3, NUP133, MTX3, ZNF185, MC4R, RAB42, PER2, F2R, RNF4, WBP11, UIMC1, PRDM16, MSN, CIRBP, INSIG1, TUBA3D, CAMSAP1, MAGEC1, EIF4B, COPG1, LSG1, MLPH, STT3B, GORAB, BRCA1,
CDCA2, PTGDR2, BCLAF1, EPB41, DRD3, LLGL2, DLG5, SUPT5H, ICOSLG, SON, KDM5C, RING1, FASN, NEK6, PRP4K, DTWD2, SRRM2, VPS50, FBLIM1, DCAF5, UBE2Z, RGPD3, CHD6, SMARCA5, KIF14,
LMO7, PLEKHG1, TOR1AIP1, RANBP10, NOLC1, SP100, PHF6, TRAF7, MID1, PEAK1, NKTR, PCNA, DHX57, RASGRP2, LSR, NRGN, MFF, SLC4A1, TKT, ESPL1, ICE1, SCAF1, CCDC50, H2BC26, SCRIB,
HRAS, LMBRD2, CLSPN, RFFL, ITGA9, KLC2, PWP2, ILF3, TUBA1B, CCDC138, TAX1BP3, SH2B1, AKT2, KRT18, KPNA2, PLEKHF2, GPKOW, KCNQ1, H2BC14, SLC41A2, IQSEC1, NCAPG, PHF3, LMNA, AAMP,
YAF2, TMEM201, PHKA1, AZI2, YIPF5, EIF3A, CRK, SLC12A7, SH3PXD2A, EHMT2, ABLIM3, SFXN5, VAV2, EDNRA, KIF20A, PPP1R12A, PDLIM2, CLMN, NEB, UBE2O, COPS3, FARP2, SEMA4D, KCNH2, PLEC,
C2CD2, COPS8, ATAD5, RANGAP1, STUB1, ERCC6L, SCAMP1, ADGRG6, KAT7, ADSL, TMEM233, PRKD3, HNRNPA0, EZH2, HLA-A, FERMT2, EXOC4, EEF2K, AFF4, RPS11, RNASEH2A, DOCK10, G3BP2, ZNF513, BCL7C,
CTAGE1, MAP2K1, PECAM1, KCNIP3, SLC45A4, TUBA3C, MAP7, MKNK2, NEO1, PPP4R3A, NEBL, XRCC1, XRCC5, SAP30L, ATF7IP, PPIE, CD5, MAP1B, SYNM, FAM219A, H2BC7, MAP3K11, TANC2, NES, VPS35L,
RASIP1, MYLK, CLK3, NUMBL, SMC1A, BAZ2A, SPECC1, AVEN, IKBKB, PBRM1, RPL36AL, CNOT12, POLR2E, RIF1, SLC41A1, COL17A1, CTNNB1, DYNC2I1, AKAP8, CD300A, PPP1R3E, PDIA4, ZAP70, KMT2A, ELL,
LASP1, H2BC12L, TSC2, TERF2IP, MIA3, CA3, RMP64, OBSCN, MAP3K20, ZNF326, ETHE1, TGFB1I1, TUBA1A, TNS2, PARVA, PDE4A, CCT3, NUDT5, STXBP5L, SENP1, LAT2, TBC1D5, SDCBP, NFIC, ANK2,
AVPR1A, PRR12, KCNC4, ZBTB3, RUBCN, TTK, RBBP8, WASHC2C, SAFB, H2BC15, TJP2, MCM3AP, NUMA1, LTB4R, SNX17, CENPF, BAG6, RSRC1, ACTA2, MADD, ROCK1, ZMYM4, CEP164, CEP170B, DOCK8,
SPN, GJA1, BRCA2, CUX1, NOSIP, ATRX, PLEKHH3, CEBPZ, ZNF827, AKT3, CTNND1, RSF1, BIVM-ERCC5, FAM50B, WWC1, EPS8, DIAPH1, RALGAPB, UPF1, PHF14, NUP98, FKBP15, DBNL, CDCA7L, SAP30BP,
BNIP3L, FOXP4, IKBKE, CC2D2B, LLGL1, LRCH4, STK39, FTSJ1, ESF1, TRAFD1, ZNF24, TAOK3, PSME4, H2BC5, TLN1, SDC2, CNOT3, ACTC1, WDHD1, PURB, HDGFL2, NHS, TUBA3E, ACTB, ABCC9,
ARHGDIA, RYBP, SMTN, ATG9A, COL1A1, TPX2, ZC3H7B, ANAPC5, DDX50, UNC119B, BHLHE40, EHBP1, OGG1, JADE3, RANBP2, RAB10, UFD1, ZNF646, GRAMD2B, PTPRA, BLTP3A, PPP1R18, CAV2, GGT7, IGFBP2,
CDK5RAP2, EIF3D, ANTXR2, ADAR, SAFB2, COBLL1, LIMA1, SYTL2, CLASP1, CEP170, NCOA5, LOC102724159, INTS12, SKAP2, DSC2, SNUPN, NCAPH2, AKAP9, SUPT16H, PREX1, RCCD1, HINT1, KIDINS220, PTDSS1, EPB41L2,
CCDC9, SPATS2, SLU7, MAPK1, RBM14, ARHGAP24, ROBO1, CNTLN, TBK1, PIEZO2, GREM1, MTA3, ABCC4, PDXDC1, TMEM26, H2BC18, CORO1B, ARFGAP1, AGGF1, PHF10, B2M, RICTOR, SIX5, MFAP1, PLEKHA1,
RHOBTB3
